Organism: Mus musculus
Source: MouseCyc, ConsensusPathDB

Genes (2):
Flad1, Rfk

Pathway: flavin biosynthesis IV (mammalian)
